increased circulating alkaline phosphatase level
Mus musculus, Mouse Genome Informatics, Mammalian Phenotype annotations of single-gene genotypes

elevated concentration in the blood of the enzyme which hydrolyzes orthophosphoric monoesters

Identifier: MP:0002968
Synonyms: increased circulating ALP level
Parent terms: is a abnormal circulating alkaline phosphatase level; is a increased circulating enzyme level

Genes whose perturbation gives this phenotype (542):
- 1700034E13Rik: 1700034E13Rik<em1(IMPC)Mbp>/1700034E13Rik<em1(IMPC)Mbp>
- 6430548M08Rik: 6430548M08Rik<em1(IMPC)Mbp>/6430548M08Rik<em1(IMPC)Mbp>
- Aak1: Aak1<tm1b(EUCOMM)Hmgu>/Aak1<tm1b(EUCOMM)Hmgu>
- Abca17: Abca17<tm1b(EUCOMM)Wtsi>/Abca17<tm1b(EUCOMM)Wtsi>
- Abcb11: Abcb11<tm1b(EUCOMM)Hmgu>/Abcb11<+>; Abcb11<tm1a(EUCOMM)Hmgu>/Abcb11<tm1a(EUCOMM)Hmgu>
- Abcb4: Abcb4<tm1Bor>/Abcb4<tm1Bor> PMID:14752830; Abcb4<tm1Bor>/Abcb4<tm1Bor> PMID:25478810; Abcb4<em1(IMPC)H>/Abcb4<em1(IMPC)H>
- Abcd3 (ATP-binding cassette, sub-family D member 3): Abcd3<em1(IMPC)J>/Abcd3<em1(IMPC)J>
- Abcg8: Abcg8<tm1b(KOMP)Wtsi>/Abcg8<tm1b(KOMP)Wtsi>
- Abi3bp: Abi3bp<tm1e.1(KOMP)Mbp>/Abi3bp<tm1e.1(KOMP)Mbp>
- Acbd5: Acbd5<tm1b(EUCOMM)Wtsi>/Acbd5<tm1b(EUCOMM)Wtsi>
- Acox1 (acyl-Coenzyme A oxidase 1, palmitoyl): Acox1<lampe1>/Acox1<lampe1> PMID:21760938
- Adar: Adar<em1Stsn>/Adar<tm1Olds> PMID:34343497
- Adcy6 (adenylate cyclase 6): Adcy6<tm1.1(KOMP)Vlcg>/Adcy6<tm1.1(KOMP)Vlcg>
- Adora2b (adenosine A2b receptor): Adora2b<tm1.1(KOMP)Vlcg>/Adora2b<tm1.1(KOMP)Vlcg>
- Adprs: Adprs<em1(IMPC)Wtsi>/Adprs<em1(IMPC)Wtsi>
- Afap1l2: Afap1l2<tm1b(KOMP)Wtsi>/Afap1l2<tm1b(KOMP)Wtsi>
- Aff3: Aff3<tm1a(EUCOMM)Wtsi>/Aff3<tm1a(EUCOMM)Wtsi>
- Agap1: Agap1<tm1a(EUCOMM)Wtsi>/Agap1<tm1a(EUCOMM)Wtsi>
- Agl: Agl<tm1Geno>/Agl<tm1Geno> PMID:25092169; Agl<tm1a(EUCOMM)Wtsi>/Agl<tm1a(EUCOMM)Wtsi> PMID:24613482; Agl<tm1b(EUCOMM)Wtsi>/Agl<tm1b(EUCOMM)Wtsi>
- Agpat1: Agpat1<tm1.1(KOMP)Vlcg>/Agpat1<+>
- Ahcyl1: Ahcyl1<tm1a(EUCOMM)Wtsi>/Ahcyl1<tm1a(EUCOMM)Wtsi>
- Akap9: Akap9<tm1a(KOMP)Wtsi>/Akap9<+> PMID:24652767
- Alb: Alb<Mhdabcl001>/Alb<Mhdabcl001> PMID:22527485
- Aldh1a3: Aldh1a3<tm1b(KOMP)Wtsi>/Aldh1a3<+>
- Alk: Alk<tm2.1Ics>/Alk<+> PMID:24811761
- Alkbh8: Alkbh8<tm1b(EUCOMM)Hmgu>/Alkbh8<tm1b(EUCOMM)Hmgu>
- Amacr: Amacr<tm1Jkh>/Amacr<tm1Jkh> PMID:15016763
- Anapc1: Anapc1<em1(IMPC)J>/Anapc1<+>
- Ank: Ank<tm1.1Ejr>/Ank<tm1.1Ejr> PMID:19257826
- Ankib1: Ankib1<tm1b(EUCOMM)Hmgu>/Ankib1<tm1b(EUCOMM)Hmgu>
- Ankrd28: Ankrd28<em1(IMPC)J>/Ankrd28<em1(IMPC)J>
- Ano5: Ano5<em1Huyi>/Ano5<em1Huyi> PMID:30712070; Ano5<em1Huyi>/Ano5<+> PMID:30712070; Ano5<em2Huyi>/Ano5<em2Huyi> PMID:34841576
- Antxr2: Antxr2<em1(IMPC)Wtsi>/Antxr2<em1(IMPC)Wtsi>
- anx: anx/anx PMID:6595305
- Aopep: Aopep<tm1b(KOMP)Wtsi>/Aopep<tm1b(KOMP)Wtsi>
- Ap2a2: Ap2a2<tm1b(EUCOMM)Wtsi>/Ap2a2<tm1b(EUCOMM)Wtsi>
- Ap3s1: Ap3s1<tm1b(EUCOMM)Hmgu>/Ap3s1<tm1b(EUCOMM)Hmgu>
- Ap4e1: Ap4e1<tm1b(KOMP)Wtsi>/Ap4e1<tm1b(KOMP)Wtsi>
- Ap4m1: Ap4m1<tm1b(EUCOMM)Wtsi>/Ap4m1<tm1b(EUCOMM)Wtsi>
- Apoc4: Apoc4<tm1.1(KOMP)Mbp>/Apoc4<tm1.1(KOMP)Mbp>
- Aqp1: Aqp1<tm1b(EUCOMM)Wtsi>/Aqp1<tm1b(EUCOMM)Wtsi>
- Aqp3: Aqp3<tm2b(EUCOMM)Wtsi>/Aqp3<tm2b(EUCOMM)Wtsi>
- Arhgef2: Arhgef2<em1(IMPC)Mbp>/Arhgef2<em1(IMPC)Mbp>
- Arhgef4: Arhgef4<tm1a(KOMP)Wtsi>/Arhgef4<tm1a(KOMP)Wtsi>
- Arr3: Arr3<em1(IMPC)J>/Arr3<em1(IMPC)J>
- Arrb2: Arrb2<tm1.1(KOMP)Vlcg>/Arrb2<tm1.1(KOMP)Vlcg>
- Arrdc5: Arrdc5<tm1b(EUCOMM)Wtsi>/Arrdc5<tm1b(EUCOMM)Wtsi>
- Arv1 (ARV1 homolog, fatty acid homeostasis modulator): Arv1<tm1.2Geno>/Arv1<tm1.2Geno> PMID:29491146
- Arvcf: Arvcf<tm1e(EUCOMM)Wtsi>/Arvcf<tm1e(EUCOMM)Wtsi>
- Asb7: Asb7<em1(IMPC)Ccpcz>/Asb7<em1(IMPC)Ccpcz>
- Asf1a: Asf1a<tm1b(KOMP)Wtsi>/Asf1a<+>
- Asgr1: Asgr1<Mhdabap005>/Asgr1<Mhdabap005> PMID:22527485
- Aspa: Aspa<tm1b(EUCOMM)Wtsi>/Aspa<tm1b(EUCOMM)Wtsi>
- Asxl1 (ASXL transcriptional regulator 1): Asxl1<tm1a(EUCOMM)Wtsi>/Asxl1<+>
- Asxl2: Asxl2<tm1b(EUCOMM)Hmgu>/Asxl2<tm1b(EUCOMM)Hmgu>
- Atg4b (autophagy related 4B, cysteine peptidase): Atg4b<tm1b(EUCOMM)Hmgu>/Atg4b<tm1b(EUCOMM)Hmgu>
- Atp11c: Atp11c<em1(IMPC)J>/Atp11c<em1(IMPC)J>
- Atp13a3: Atp13a3<em1(IMPC)J>/Atp13a3<em1(IMPC)J>
- Atp6v1b2: Atp6v1b2<tm1b(KOMP)Wtsi>/Atp6v1b2<+>
- Atp6v1h: Atp6v1h<em1Xhd>/Atp6v1h<+> PMID:27924156
- Atp8b1: Atp8b1<em1(IMPC)Tcp>/Atp8b1<em1(IMPC)Tcp>
- Atp8b2: Atp8b2<tm1a(KOMP)Wtsi>/Atp8b2<tm1a(KOMP)Wtsi>
- B4galnt2: B4galnt2<tm1Jbl>/B4galnt2<tm1Jbl> PMID:23118208
- Baat: Baat<em1(IMPC)Mbp>/Baat<em1(IMPC)Mbp>
- Bach2: Bach2<tm1b(EUCOMM)Wtsi>/Bach2<tm1b(EUCOMM)Wtsi>
- BAP008: BAP008/BAP008 PMID:22527485
- BAP011: BAP011/BAP011 PMID:22527485
- BAP013: BAP013/BAP013 PMID:22527485
- Baz2a: Baz2a<em1(IMPC)Tcp>/Baz2a<em1(IMPC)Tcp>
- Baz2b: Baz2b<em1(IMPC)Wtsi>/Baz2b<em1(IMPC)Wtsi>
- Bbs4: Bbs4<Gt1Nk>/Bbs4<Gt1Nk> PMID:16794820
- Bbs5: Bbs5<tm1b(EUCOMM)Wtsi>/Bbs5<tm1b(EUCOMM)Wtsi>
- Bcorl1: Bcorl1<em1(IMPC)Tcp>/Y
- Bcs1l: Bcs1l<tm1.1Levp>/Bcs1l<tm1.1Levp> PMID:28424480
- Bdkrb1 (bradykinin receptor, beta 1): Bdkrb1<em1(IMPC)H>/Bdkrb1<em1(IMPC)H>
- Bnip2: Bnip2<tm1b(EUCOMM)Wtsi>/Bnip2<tm1b(EUCOMM)Wtsi>
- Bpnt1 (3'(2'), 5'-bisphosphate nucleotidase 1): Bpnt1<tm1Yrk>/Bpnt1<tm1Yrk> PMID:23479625
- Brip1: Brip1<em1(IMPC)J>/Brip1<em1(IMPC)J>
- Bscl2: Bscl2<tm1b(EUCOMM)Hmgu>/Bscl2<tm1b(EUCOMM)Hmgu>
- Bzw2: Bzw2<tm1b(KOMP)Mbp>/Bzw2<tm1b(KOMP)Mbp>
- C9orf72: C9orf72<tm1.1(KOMP)Mbp>/C9orf72<tm1.1(KOMP)Mbp>
- Cacna2d1: Cacna2d1<em1(IMPC)Mbp>/Cacna2d1<em1(IMPC)Mbp>
- Camsap3: Camsap3<tm1a(EUCOMM)Wtsi>/Camsap3<tm1a(EUCOMM)Wtsi>
- Cant1: Cant1<tm1b(EUCOMM)Hmgu>/Cant1<+>
- Ccdc117: Ccdc117<em1(IMPC)J>/Ccdc117<em1(IMPC)J>
- Ccdc18: Ccdc18<tm1a(EUCOMM)Wtsi>/Ccdc18<tm1a(EUCOMM)Wtsi>
- Ccdc50: Ccdc50<tm1b(EUCOMM)Hmgu>/Ccdc50<tm1b(EUCOMM)Hmgu>
- Ccnd2: Ccnd2<tm1b(KOMP)Mbp>/Ccnd2<tm1b(KOMP)Mbp>
- Ccnt1: Ccnt1<em1(IMPC)J>/Ccnt1<em1(IMPC)J>
- Cdc37: Cdc37<em1(IMPC)J>/Cdc37<+>
- Cdc42 (cell division cycle 42): Cdc42<tm1b(EUCOMM)Hmgu>/Cdc42<+>
- Cdca8: Cdca8<tm1a(KOMP)Wtsi>/Cdca8<+>
- Cdh11 (cadherin 11): Cdh11<em1(IMPC)Mbp>/Cdh11<em1(IMPC)Mbp>
- Cdkl4: Cdkl4<tm1.1(KOMP)Vlcg>/Cdkl4<tm1.1(KOMP)Vlcg>
- Cdkn2aip: Cdkn2aip<em1(IMPC)J>/Cdkn2aip<em1(IMPC)J>
- Cdkn3: Cdkn3<em1(IMPC)J>/Cdkn3<em1(IMPC)J>
- Cecr2: Cecr2<tm2b(EUCOMM)Hmgu>/Cecr2<+>
- Cep43: Cep43<tm1b(EUCOMM)Hmgu>/Cep43<+>
- Chd7: Chd7<tm2a(EUCOMM)Wtsi>/Chd7<+> PMID:36232804
- Chd9: Chd9<tm1a(EUCOMM)Wtsi>/Chd9<tm1a(EUCOMM)Wtsi>
- Chn1: Chn1<tm1.1(KOMP)Vlcg>/Chn1<tm1.1(KOMP)Vlcg>; Chn1<em1(IMPC)J>/Chn1<+>
- Cibar1: Cibar1<tm1b(KOMP)Wtsi>/Cibar1<tm1b(KOMP)Wtsi>
- Cidea: Cidea<tm1b(EUCOMM)Hmgu>/Cidea<tm1b(EUCOMM)Hmgu>
- Clcn7: Clcn7<tm1.1Mjec>/Clcn7<+> PMID:24185277
- Clcnka: Clcnka<tm1b(EUCOMM)Hmgu>/Clcnka<tm1b(EUCOMM)Hmgu>
- Clcnkb: Clcnkb<em1(IMPC)Mbp>/Clcnkb<em1(IMPC)Mbp>
- Cldn3: Cldn3<em1(IMPC)H>/Cldn3<em1(IMPC)H>
- Clock (clock circadian regulator): Clock<em1(IMPC)Ccpcz>/Clock<em1(IMPC)Ccpcz>
- Clpp: Clpp<tm1a(EUCOMM)Wtsi>/Clpp<tm1a(EUCOMM)Wtsi>
- Cmtm7: Cmtm7<em1(IMPC)J>/Cmtm7<em1(IMPC)J>
- Cnih2: Cnih2<tm1b(KOMP)Wtsi>/Cnih2<tm1b(KOMP)Wtsi>
- Cnn1: Cnn1<tm1Tkhi>/Cnn1<tm1Tkhi> PMID:9893025
- Cog6: Cog6<tm1a(EUCOMM)Wtsi>/Cog6<tm1a(EUCOMM)Wtsi>
- Col1a2: Col1a2<tm1b(EUCOMM)Wtsi>/Col1a2<tm1b(EUCOMM)Wtsi>
- Col9a2: Col9a2<tm1b(EUCOMM)Wtsi>/Col9a2<tm1b(EUCOMM)Wtsi>
- Coro1c: Coro1c<tm1d(KOMP)Wtsi>/Coro1c<tm1d(KOMP)Wtsi> PMID:31677819
- Cpe: Cpe<tm1b(EUCOMM)Hmgu>/Cpe<tm1b(EUCOMM)Hmgu>
- Creb3l1: Creb3l1<tm1e(EUCOMM)Wtsi>/Creb3l1<+>
- Csnk2a2: Csnk2a2<em1(IMPC)Mbp>/Csnk2a2<em1(IMPC)Mbp>
- Ctdsp1: Ctdsp1<tm1b(EUCOMM)Wtsi>/Ctdsp1<tm1b(EUCOMM)Wtsi>
- Cth: Cth<tm1Iish>/Cth<tm1Iish> PMID:20566639
- Ctsa: Ctsa<tm2b(EUCOMM)Hmgu>/Ctsa<tm2b(EUCOMM)Hmgu>
- Ctsk: Ctsk<tm1b(EUCOMM)Hmgu>/Ctsk<tm1b(EUCOMM)Hmgu>
- Cyb561: Cyb561<tm1b(EUCOMM)Wtsi>/Cyb561<tm1b(EUCOMM)Wtsi>
- Cyb5b: Cyb5b<tm1b(EUCOMM)Hmgu>/Cyb5b<+>
- Cyb5d1: Cyb5d1<tm1.1(KOMP)Vlcg>/Cyb5d1<tm1.1(KOMP)Vlcg>
- Cyp17a1: Cyp17a1<tm1b(EUCOMM)Wtsi>/Cyp17a1<tm1b(EUCOMM)Wtsi>
- Cyp27a1: Cyp27a1<tm1.1(KOMP)Vlcg>/Cyp27a1<tm1.1(KOMP)Vlcg>
- Cyp27b1: Cyp27b1<tm1Dgo>/Cyp27b1<tm1Dgo> PMID:11416220; Cyp27b1<tm1Star>/Cyp27b1<tm1Star> PMID:11416036; Cyp27b1<tm1b(EUCOMM)Hmgu>/Cyp27b1<tm1b(EUCOMM)Hmgu>
- Cyp2c23: Cyp2c23<tm1b(EUCOMM)Hmgu>/Cyp2c23<tm1b(EUCOMM)Hmgu>
- Cyp2c70: Cyp2c70<em1Utr>/Cyp2c70<em1Utr> PMID:31645370; Cyp2c70<em1Sjka>/Cyp2c70<em1Sjka> PMID:35934110
- Cyp7a1: Cyp7a1<tm1b(EUCOMM)Wtsi>/Cyp7a1<tm1b(EUCOMM)Wtsi>
- Cystm1: Cystm1<tm1b(EUCOMM)Hmgu>/Cystm1<tm1b(EUCOMM)Hmgu>
- Daam2: Daam2<tm1a(KOMP)Wtsi>/Daam2<tm1a(KOMP)Wtsi>
- Dap3: Dap3<em1(IMPC)J>/Dap3<+>
- Dbil5: Dbil5<tm1(KOMP)Wtsi>/Dbil5<tm1(KOMP)Wtsi>
- Dbn1: Dbn1<tm1b(KOMP)Wtsi>/Dbn1<+>
- Dcaf15: Dcaf15<tm1a(EUCOMM)Hmgu>/Dcaf15<tm1a(EUCOMM)Hmgu>
- Dcun1d3: Dcun1d3<em1(IMPC)Wtsi>/Dcun1d3<em1(IMPC)Wtsi>
- Degs1: Degs1<Gt(OST368559)Lex>/Degs1<Gt(OST368559)Lex> PMID:17339025
- Dennd5b (DENN domain containing 5B): Dennd5b<em1(IMPC)Tcp>/Dennd5b<em1(IMPC)Tcp>
- Denr: Denr<tm1b(KOMP)Wtsi>/Denr<+>
- Depdc5: Depdc5<tm1b(EUCOMM)Hmgu>/Depdc5<+>
- Dgkk: Dgkk<em1(IMPC)Ics>/Y
- Dicer1: Dicer1<tm1b(EUCOMM)Wtsi>/Dicer1<+>
- Dipk1a: Dipk1a<tm1a(EUCOMM)Wtsi>/Dipk1a<tm1a(EUCOMM)Wtsi>
- Dlx3: Dlx3<em1(IMPC)Mbp>/Dlx3<+>
- Dmd: Dmd<em1(IMPC)Hmgu>/Dmd<em1(IMPC)Hmgu>
- Dmp1: Dmp1<tm1.1(KOMP)Vlcg>/Dmp1<tm1.1(KOMP)Vlcg>
- Dnajb11: Dnajb11<tm1b(EUCOMM)Wtsi>/Dnajb11<+>
- Dnajc17: Dnajc17<tm1a(EUCOMM)Hmgu>/Dnajc17<+>
- Dnm2: Dnm2<tm1.1(KOMP)Vlcg>/Dnm2<+>
- Dpp9: Dpp9<tm1a(EUCOMM)Hmgu>/Dpp9<+>
- Drc7: Drc7<em1(IMPC)J>/Drc7<em1(IMPC)J>
- Dtx3l: Dtx3l<em1(IMPC)H>/Dtx3l<em1(IMPC)H>
- Dtx4: Dtx4<em1(IMPC)Ccpcz>/Dtx4<+>
- Dym: Dym<em1(IMPC)Tcp>/Dym<em1(IMPC)Tcp>
- Dynll1: Dynll1<tm1(KOMP)Wtsi>/Dynll1<+>
- Edc3: Edc3<em1(IMPC)Tcp>/Edc3<+>
- Egfem1: Egfem1<em1(IMPC)J>/Egfem1<em1(IMPC)J>
- Eif4g2: Eif4g2<tm1b(KOMP)Wtsi>/Eif4g2<+>
- Elk3: Elk3<em1(IMPC)Ics>/Elk3<+>
- Elk4: Elk4<tm1a(EUCOMM)Wtsi>/Elk4<tm1a(EUCOMM)Wtsi>
- Ell2: Ell2<tm1a(EUCOMM)Wtsi>/Ell2<tm1a(EUCOMM)Wtsi>; Ell2<tm1b(EUCOMM)Wtsi>/Ell2<tm1b(EUCOMM)Wtsi>
- Elmod1: Elmod1<tm1a(EUCOMM)Hmgu>/Elmod1<tm1a(EUCOMM)Hmgu>
- Elovl5: Elovl5<em1(IMPC)Tcp>/Elovl5<em1(IMPC)Tcp>
- Elovl6: Elovl6<tm1b(EUCOMM)Hmgu>/Elovl6<tm1b(EUCOMM)Hmgu>
- Enc1 (ectodermal-neural cortex 1): Enc1<tm1a(EUCOMM)Wtsi>/Enc1<tm1a(EUCOMM)Wtsi>
- Endov: Endov<em1(IMPC)Mbp>/Endov<em1(IMPC)Mbp>
- Enkur: Enkur<em1(IMPC)Mbp>/Enkur<+>
- Entpd5: Entpd5<tm1Rre>/Entpd5<tm1Rre> PMID:19176496
- Epg5 (ectopic P-granules 5 autophagy tethering factor): Epg5<em1(IMPC)H>/Epg5<em1(IMPC)H>
- Eps15l1: Eps15l1<em1(IMPC)J>/Eps15l1<em1(IMPC)J>
- Eps8l2: Eps8l2<tm1b(EUCOMM)Wtsi>/Eps8l2<tm1b(EUCOMM)Wtsi>
- Ewsr1: Ewsr1<tm1b(EUCOMM)Wtsi>/Ewsr1<+>
- Fads1: Fads1<tm1.1(KOMP)Vlcg>/Fads1<tm1.1(KOMP)Vlcg>
- Fam120a: Fam120a<em1(IMPC)J>/Fam120a<em1(IMPC)J>
- Fam163a (family with sequence similarity 163, member A): Fam163a<tm2b(KOMP)Wtsi>/Fam163a<tm2b(KOMP)Wtsi>
- Fam20c: Fam20c<tm1Lex>/Fam20c<tm1Lex> PMID:22732358
- Fbf1: Fbf1<tm1a(EUCOMM)Wtsi>/Fbf1<tm1a(EUCOMM)Wtsi>
- Fbn2: Fbn2<em1(IMPC)Rbrc>/Fbn2<em1(IMPC)Rbrc>
- Fbxl3: Fbxl3<em1(IMPC)Ccpcz>/Fbxl3<em1(IMPC)Ccpcz>
- Fcgbp: Fcgbp<tm1b(EUCOMM)Wtsi>/Fcgbp<tm1b(EUCOMM)Wtsi>
- Fech: Fech<m1Pas>/Fech<m1Pas> PMID:1939658
- Ferry3: D6Wsu163e<tm1b(EUCOMM)Wtsi>/D6Wsu163e<tm1b(EUCOMM)Wtsi>
- Fgf14: Fgf14<em1(IMPC)Ccpcz>/Fgf14<em1(IMPC)Ccpcz>
- Fgf23: Fgf23<tm1Blan>/Fgf23<tm1Blan> PMID:15579309; Fgf23<tm1Blan>/Fgf23<tm1Blan> PMID:17123805; Fgf23<tm1.1Kew>/Fgf23<tm1.1Kew> PMID:22006328; 1 more
- Fhip2a: Fhip2a<em1(IMPC)J>/Fhip2a<em1(IMPC)J>
- Fhl1: Fhl1<tm1a(EUCOMM)Wtsi>/Fhl1<tm1a(EUCOMM)Wtsi>
- Firrm: Firrm<tm1a(EUCOMM)Hmgu>/Firrm<+>
- Fnbp1: Fnbp1<em1(IMPC)J>/Fnbp1<em1(IMPC)J>
- Fndc9: Fndc9<tm1.1(KOMP)Vlcg>/Fndc9<tm1.1(KOMP)Vlcg>
- Foxj3: Foxj3<tm1a(EUCOMM)Wtsi>/Foxj3<tm1a(EUCOMM)Wtsi>
- Gad2: Gad2<tm1b(EUCOMM)Wtsi>/Gad2<tm1b(EUCOMM)Wtsi>
- Galk2: Galk2<tm1b(EUCOMM)Hmgu>/Galk2<tm1b(EUCOMM)Hmgu>
- Galnt18: Galnt18<tm1b(KOMP)Wtsi>/Galnt18<tm1b(KOMP)Wtsi>
- Gas6: Gas6<tm1.1(KOMP)Vlcg>/Gas6<tm1.1(KOMP)Vlcg>
- Gatad2b: Gatad2b<tm1b(EUCOMM)Hmgu>/Gatad2b<+>
- Gbp7: Gbp7<em1(IMPC)J>/Gbp7<em1(IMPC)J>
- Gbx1: Gbx1<tm1b(KOMP)Wtsi>/Gbx1<tm1b(KOMP)Wtsi>
- Gck: Gck<em1(IMPC)H>/Gck<+>
- Gde1: Gde1<tm1b(EUCOMM)Hmgu>/Gde1<+>
- Gemin4: Gemin4<em1(IMPC)Ics>/Gemin4<+>
- Gena381: Gena381/Gena381<+>
- Gimap6: Gimap6<tm1b(KOMP)Wtsi>/Gimap6<tm1b(KOMP)Wtsi>
- Glmp: Glmp<tm1Lex>/Glmp<tm1Lex>
- Glrx3: Glrx3<tm1.1(KOMP)Vlcg>/Glrx3<+>
- Glyctk: Glyctk<em1(IMPC)J>/Glyctk<em1(IMPC)J>
- Gnb4 (guanine nucleotide binding protein (G protein), beta 4): Gnb4<em1(IMPC)H>/Gnb4<em1(IMPC)H>
- Gnptg: Gnptg<em1(IMPC)Mbp>/Gnptg<em1(IMPC)Mbp>
- Golga3: Golga3<tm1b(EUCOMM)Hmgu>/Golga3<tm1b(EUCOMM)Hmgu>
- Golph3: Golph3<em1(IMPC)Tcp>/Golph3<em1(IMPC)Tcp>
- Golt1a: Golt1a<tm1b(KOMP)Wtsi>/Golt1a<tm1b(KOMP)Wtsi>
- Gpld1: Gpld1<tm1.1(KOMP)Vlcg>/Gpld1<tm1.1(KOMP)Vlcg>
- Gpr87: Gpr87<tm1.1(KOMP)Vlcg>/Gpr87<tm1.1(KOMP)Vlcg>
- Gprasp2: Gprasp2<em1(IMPC)J>/Gprasp2<em1(IMPC)J>
- Gprc5c: Gprc5c<tm1Yhir>/Gprc5c<tm1Yhir> PMID:21840300
- Gria1: Gria1<em1(IMPC)Hmgu>/Gria1<em1(IMPC)Hmgu>
- Gse1: Gse1<tm1a(EUCOMM)Wtsi>/Gse1<+>
- Gsk3a (glycogen synthase kinase 3 alpha): Gsk3a<tm1b(EUCOMM)Hmgu>/Gsk3a<tm1b(EUCOMM)Hmgu>
- Gstm5: Gstm5<em1(IMPC)Mbp>/Gstm5<em1(IMPC)Mbp>
- Gy: Gy/Y PMID:3460077
- Hbs1l: Hbs1l<tm1a(KOMP)Wtsi>/Hbs1l<tm1a(KOMP)Wtsi>
- Hcar1: Hcar1<em1(IMPC)Ccpcz>/Hcar1<em1(IMPC)Ccpcz>
- Hdac10 (histone deacetylase 10): Hdac10<tm1.1(KOMP)Mbp>/Hdac10<tm1.1(KOMP)Mbp>
- Hdac4 (histone deacetylase 4): Hdac4<em1(IMPC)Ccpcz>/Hdac4<+>
- Hdac7: Hdac7<tm1b(EUCOMM)Hmgu>/Hdac7<+>
- Hdgfl2: Hdgfl2<tm1Lex>/Hdgfl2<tm1Lex>
- Herc1: Herc1<em3(IMPC)Wtsi>/Herc1<em3(IMPC)Wtsi>
- Hexb: Hexb<tm1b(EUCOMM)Hmgu>/Hexb<tm1b(EUCOMM)Hmgu>
- Hgsnat (heparan-alpha-glucosaminide N-acetyltransferase): Hgsnat<em4(IMPC)Tcp>/Hgsnat<em4(IMPC)Tcp>
- Hook3: Hook3<tm1b(NCOM)Mfgc>/Hook3<tm1b(NCOM)Mfgc>
- Hpca (hippocalcin): Hpca<em1(IMPC)H>/Hpca<em1(IMPC)H>
- Hpn: Hpn<tm1Qwu>/Hpn<tm1Qwu> PMID:9435303; Hpn<Hlb320>/Hpn<Hlb320> PMID:22912808
- Hpse2: Hpse2<Gt(OST411605)Lex>/Hpse2<Gt(OST411605)Lex> PMID:25510506
- Hsd17b1 (hydroxysteroid (17-beta) dehydrogenase 1): Hsd17b1<tm1.1(KOMP)Vlcg>/Hsd17b1<tm1.1(KOMP)Vlcg>
- Hsp90aa1: Hsp90aa1<tm1(KOMP)Wtsi>/Hsp90aa1<tm1(KOMP)Wtsi>
- Ifi27l2a: Ifi27l2a<tm1.1(KOMP)Vlcg>/Ifi27l2a<tm1.1(KOMP)Vlcg>
- Ift88: Ift88<Tg737Rpw>/Ift88<Tg737Rpw> PMID:11773599
- Igfbp6: Igfbp6<em1(IMPC)J>/Igfbp6<em1(IMPC)J>
- Ipp: Ipp<tm1.1(KOMP)Vlcg>/Ipp<tm1.1(KOMP)Vlcg>
- Irak2: Irak2<tm1b(EUCOMM)Wtsi>/Irak2<tm1b(EUCOMM)Wtsi>
- Irf3: Irf3<em1(IMPC)Mbp>/Irf3<em1(IMPC)Mbp>
- Irgm1: Irgm1<em1(IMPC)Wtsi>/Irgm1<em1(IMPC)Wtsi>
- Ism1: Ism1<em1(IMPC)Ccpcz>/Ism1<em1(IMPC)Ccpcz>
- Itsn1: Itsn1<em1(IMPC)H>/Itsn1<em1(IMPC)H>
- Jag1: Jag1<Ndr>/Jag1<Ndr> PMID:29162437
- Jak1 (Janus kinase 1): Jak1<M1Mhda>/Jak1<M1Mhda> PMID:22527485
- Jmjd4: Jmjd4<em1(IMPC)Wtsi>/Jmjd4<em1(IMPC)Wtsi>
- Katnal2: Katnal2<em1(IMPC)Tcp>/Katnal2<em1(IMPC)Tcp>
- Kcne1 (potassium voltage-gated channel, Isk-related subfamily, member 1): Kcne1<tm1b(EUCOMM)Hmgu>/Kcne1<tm1b(EUCOMM)Hmgu>
- Kcnma1: Kcnma1<em1(IMPC)H>/Kcnma1<em1(IMPC)H>
- Kctd1: Kctd1<em1(IMPC)J>/Kctd1<em1(IMPC)J>
- Khdrbs3: Khdrbs3<tm1b(EUCOMM)Hmgu>/Khdrbs3<tm1b(EUCOMM)Hmgu>
- Kif13b: Kif13b<tm1b(EUCOMM)Wtsi>/Kif13b<tm1b(EUCOMM)Wtsi>
- Kif3c: Kif3c<tm1.1(KOMP)Vlcg>/Kif3c<+>
- Kiss1r: Kiss1r<tm1.1Lex>/Kiss1r<tm1.1Lex> PMID:22067321
- Klc3: Klc3<em1(IMPC)J>/Klc3<em1(IMPC)J>
- Klhl3: Klhl3<tm1b(KOMP)Wtsi>/Klhl3<tm1b(KOMP)Wtsi>
- Kptn: Kptn<tm1a(EUCOMM)Wtsi>/Kptn<tm1a(EUCOMM)Wtsi>
- Lama4: Lama4<tm1.1(KOMP)Vlcg>/Lama4<tm1.1(KOMP)Vlcg>
- Larp6: Larp6<em1(IMPC)Tcp>/Larp6<em1(IMPC)Tcp>
- Lclat1: Lclat1<em1(IMPC)Mbp>/Lclat1<em1(IMPC)Mbp>
- Lcp1: Lcp1<tm1e.1(KOMP)Wtsi>/Lcp1<+>
- Lepr: Lepr<tm1b(EUCOMM)Wtsi>/Lepr<tm1b(EUCOMM)Wtsi>
- Leprotl1: Leprotl1<tm1b(EUCOMM)Hmgu>/Leprotl1<tm1b(EUCOMM)Hmgu>
- Lmna: Lmna<tm1.1Otin>/Lmna<+> PMID:23690466; Lmna<em1Fenz>/Lmna<+> PMID:36583724
- Lmtk2: Lmtk2<em1(IMPC)Mbp>/Lmtk2<em1(IMPC)Mbp>
- Loxl4: Loxl4<tm1.1(KOMP)Vlcg>/Loxl4<tm1.1(KOMP)Vlcg>
- Lrba (LPS-responsive beige-like anchor): Lrba<em1(IMPC)Wtsi>/Lrba<em1(IMPC)Wtsi>
- Lrp1: Lrp1<tm1.1(KOMP)Wtsi>/Lrp1<+>
- Lrrc41: Lrrc41<em1(IMPC)J>/Lrrc41<em1(IMPC)J>
- Lrrc8d: Lrrc8d<tm1a(EUCOMM)Wtsi>/Lrrc8d<tm1a(EUCOMM)Wtsi>
- Lsm1: Lsm1<tm1b(EUCOMM)Hmgu>/Lsm1<tm1b(EUCOMM)Hmgu>
- Lss: Lss<tm1b(KOMP)Wtsi>/Lss<+>
- Lyplal1: Lyplal1<tm1a(KOMP)Wtsi>/Lyplal1<tm1a(KOMP)Wtsi>
- M4.8.4Djba: M4.8.4Djba/M4.8.4Djba<+> PMID:14499351
- Map3k7: Map3k7<tm1b(EUCOMM)Wtsi>/Map3k7<+>
- Marchf6: Marchf6<tm1b(EUCOMM)Hmgu>/Marchf6<tm1b(EUCOMM)Hmgu>
- Marco: Marco<tm2b(EUCOMM)Hmgu>/Marco<tm2b(EUCOMM)Hmgu>
- Masp1: Masp1<tm1.1(KOMP)Vlcg>/Masp1<tm1.1(KOMP)Vlcg>
- Mast3: Mast3<tm1.1(KOMP)Wtsi>/Mast3<tm1.1(KOMP)Wtsi>
- Me1: Me1<em1(IMPC)Tcp>/Me1<em1(IMPC)Tcp>
- Mettl24 (methyltransferase like 24): Mettl24<tm1a(KOMP)Wtsi>/Mettl24<tm1a(KOMP)Wtsi>
- Mettl28: 2700097O09Rik<tm1.1(KOMP)Vlcg>/2700097O09Rik<tm1.1(KOMP)Vlcg>
- Mfsd1: Mfsd1<em1(IMPC)Tcp>/Mfsd1<em1(IMPC)Tcp>
- Mgrn1: Mgrn1<em1(IMPC)Tcp>/Mgrn1<em1(IMPC)Tcp>
- Mhdabap001: Mhdabap001/Mhdabap001 PMID:22527485
- Mhdabap003: Mhdabap003/Mhdabap003 PMID:22527485
- Mhdabap009: Mhdabap009/Mhdabap009 PMID:22527485
- Mhdabap16: Mhdabap16/Mhdabap16 PMID:22527485
- Mhdabap17: Mhdabap17/Mhdabap17 PMID:22527485
- Mhdabap18: Mhdabap18/Mhdabap18 PMID:22527485
- Mhdabap19: Mhdabap19/Mhdabap19 PMID:22527485
- Miga1: Miga1<tm1b(EUCOMM)Wtsi>/Miga1<tm1b(EUCOMM)Wtsi>
- Mindy1: Mindy1<tm1a(EUCOMM)Wtsi>/Mindy1<tm1a(EUCOMM)Wtsi>
- Mir122: Mir122<tm1.1Kgh>/Mir122<tm1.1Kgh> PMID:22820288; Mir122<tm1.1Apts>/Mir122<tm1.1Apts> PMID:22820290
- Mmaa (methylmalonic aciduria (cobalamin deficiency) type A): Mmaa<em1(IMPC)J>/Mmaa<em1(IMPC)J>
- Mmd: Mmd<em1(IMPC)Hmgu>/Mmd<em1(IMPC)Hmgu>
- Mmp13: Mmp13<em1(IMPC)Ccpcz>/Mmp13<em1(IMPC)Ccpcz>
- Mocos: Mocos<em2(IMPC)Ics>/Mocos<em2(IMPC)Ics> PMID:35372998
- mpc131H: mpc131H/mpc131H PMID:27534441
- Mpg: Mpg<tm1a(EUCOMM)Wtsi>/Mpg<tm1a(EUCOMM)Wtsi>
- Mpig6b: Mpig6b<tm1.1(KOMP)Vlcg>/Mpig6b<tm1.1(KOMP)Vlcg>
- Mprip: Mprip<em1(IMPC)J>/Mprip<+>
- Mrap2: Mrap2<tm1a(EUCOMM)Wtsi>/Mrap2<tm1a(EUCOMM)Wtsi>
- Mrpl3: Mrpl3<em1(IMPC)J>/Mrpl3<+>
- Msi2: Msi2<em1(IMPC)Mbp>/Msi2<em1(IMPC)Mbp>
- Mta3: Mta3<tm3a(KOMP)Wtsi>/Mta3<tm3a(KOMP)Wtsi>
- Mtmr3: Mtmr3<Gt(OST416539)Lex>/Mtmr3<Gt(OST416539)Lex>; Mtmr3<tm1b(EUCOMM)Hmgu>/Mtmr3<tm1b(EUCOMM)Hmgu>
- Mtss1: Mtss1<tm1Pla>/Mtss1<tm1Pla> PMID:21406566
- Mxd4 (Max dimerization protein 4): Mxd4<em1(IMPC)J>/Mxd4<em1(IMPC)J>
- Mybbp1a: Mybbp1a<tm1b(EUCOMM)Hmgu>/Mybbp1a<+>
- Mylip: Mylip<tm1.1(KOMP)Vlcg>/Mylip<tm1.1(KOMP)Vlcg>
- Myo6: Myo6<em1(IMPC)Tcp>/Myo6<em1(IMPC)Tcp>
- Mysm1: Mysm1<tm1a(KOMP)Wtsi>/Mysm1<tm1a(KOMP)Wtsi>
- Naa10: Naa10<em1(IMPC)Mbp>/Naa10<em1(IMPC)Mbp>
- Nacc2: Nacc2<tm2b(EUCOMM)Wtsi>/Nacc2<tm2b(EUCOMM)Wtsi>
- Naga: Naga<tm1a(EUCOMM)Wtsi>/Naga<tm1a(EUCOMM)Wtsi>
- Ncald: Ncald<tm1.1(KOMP)Vlcg>/Ncald<tm1.1(KOMP)Vlcg>
- Ncam2: Ncam2<tm1b(EUCOMM)Hmgu>/Ncam2<tm1b(EUCOMM)Hmgu>
- Nck1: Nck1<tm1b(EUCOMM)Wtsi>/Nck1<tm1b(EUCOMM)Wtsi>
- Ncoa1: Ncoa1<tm1.1Hkaw>/Ncoa1<tm1.1Hkaw> PMID:15312245; Ncoa1<tm1.1(KOMP)Vlcg>/Ncoa1<tm1.1(KOMP)Vlcg>
- Nfe2l2: Nfe2l2<em1(IMPC)Ccpcz>/Nfe2l2<em1(IMPC)Ccpcz>
- Nfkb1: Nfkb1<tm1a(KOMP)Wtsi>/Nfkb1<tm1a(KOMP)Wtsi>; Nfkb1<tm1a(KOMP)Wtsi>/Nfkb1<tm1a(KOMP)Wtsi> PMID:24652767
- Nherf2: Nherf2<tm2a(EUCOMM)Hmgu>/Nherf2<tm2a(EUCOMM)Hmgu>
- Nlk: Nlk<tm2b(KOMP)Wtsi>/Nlk<+>
- Nmt2: Nmt2<tm2b(EUCOMM)Hmgu>/Nmt2<+>
- Nog: Nog<em1(IMPC)Mbp>/Nog<+>
- Nop10: Nop10<tm1.1(KOMP)Vlcg>/Nop10<+>
- Npr3: Npr3<tm1Unc>/Npr3<tm1Unc> PMID:10377427; Npr3<kylb>/Npr3<kylb> PMID:27959934
- Npy5r: Npy5r<em1(IMPC)H>/Npy5r<em1(IMPC)H>
- Nr0b1: Nr0b1<em2(IMPC)Wtsi>/Y
- Nrn1l: Nrn1l<tm1.1(KOMP)Vlcg>/Nrn1l<tm1.1(KOMP)Vlcg>
- Nsd3: Nsd3<tm1b(EUCOMM)Hmgu>/Nsd3<tm1b(EUCOMM)Hmgu>
- Nt5e: Nt5e<tm1Jgsc>/Nt5e<tm1Jgsc> PMID:15343381
- Nucb2: Nucb2<Gt(OST287865)Lex>/Nucb2<Gt(OST287865)Lex>
- Nxn: Nxn<tm1b(EUCOMM)Wtsi>/Nxn<+>
- Ociad2: Ociad2<em1(IMPC)Tcp>/Ociad2<em1(IMPC)Tcp>
- Ocstamp: Ocstamp<tm2b(KOMP)Wtsi>/Ocstamp<tm2b(KOMP)Wtsi>
- Odaph: Odaph<em1(IMPC)Ccpcz>/Odaph<em1(IMPC)Ccpcz>
- Ostm1: Ostm1<om>/Ostm1<om> PMID:23160729
- Pax4: Pax4<tm1b(EUCOMM)Hmgu>/Pax4<+>
- Pcsk9: Pcsk9<tm2b(EUCOMM)Hmgu>/Pcsk9<tm2b(EUCOMM)Hmgu>
- Per2: Per2<tm1a(EUCOMM)Hmgu>/Per2<tm1a(EUCOMM)Hmgu>
- Pgap4: Pgap4<em1Osbir>/Pgap4<em1Osbir> PMID:35151686
- Phc3: Phc3<tm2b(KOMP)Wtsi>/Phc3<tm2b(KOMP)Wtsi>
- Phex: Phex<Ska1>/Phex<Ska1> PMID:12414538; Phex<Ska1>/Phex<+> PMID:12414538; Phex<Ska1>/Y PMID:12414538; 6 more
- Phkb: Phkb<em1(IMPC)J>/Phkb<em1(IMPC)J>
- Pik3c2a: Pik3c2a<Gt(OST288105)Lex>/Pik3c2a<Gt(OST288105)Lex> PMID:20974805
- Pip5k1c: Pip5k1c<tm1b(KOMP)Wtsi>/Pip5k1c<+>
- Pitpna: Pitpna<tm1Vab>/Pitpna<tm1Vab> PMID:12788952; Pitpna<Gt(OST1152)Lex>/Pitpna<Gt(OST1152)Lex> PMID:12788952
- Pitpnc1: Pitpnc1<em1(IMPC)Kmpc>/Pitpnc1<em1(IMPC)Kmpc>
- Pitx3: Pitx3<eyl>/Pitx3<eyl> PMID:20033184
- Pkig: Pkig<tm1b(EUCOMM)Hmgu>/Pkig<tm1b(EUCOMM)Hmgu>
- Pkp4: Pkp4<tm1b(EUCOMM)Wtsi>/Pkp4<tm1b(EUCOMM)Wtsi>
- Pla2g2e: Pla2g2e<tm1b(EUCOMM)Wtsi>/Pla2g2e<tm1b(EUCOMM)Wtsi>
- Pla2g5: Pla2g5<em1(IMPC)Ccpcz>/Pla2g5<em1(IMPC)Ccpcz>
- Pla2g7: Pla2g7<em1(IMPC)J>/Pla2g7<em1(IMPC)J>
- Plekhf2: Plekhf2<em1(IMPC)Wtsi>/Plekhf2<em1(IMPC)Wtsi>
- Plekhm2: Plekhm2<tm1a(EUCOMM)Wtsi>/Plekhm2<tm1a(EUCOMM)Wtsi> PMID:26268777
- Pls3 (plastin 3 (T-isoform)): Pls3<tm1a(EUCOMM)Wtsi>/Pls3<tm1a(EUCOMM)Wtsi>
- Pmp22: Pmp22<Mhdatre002>/Pmp22<Mhdatre002> PMID:22527485
- Postn: Postn<tm1.1(KOMP)Vlcg>/Postn<tm1.1(KOMP)Vlcg>
- Ppargc1a: Ppargc1a<tm1Aztc>/Ppargc1a<+>
- Ppia: Ppia<em1(IMPC)Mbp>/Ppia<em1(IMPC)Mbp>
- Ppp2r3a: Ppp2r3a<tm1(KOMP)Mbp>/Ppp2r3a<tm1(KOMP)Mbp>
- Ppp2r5c: Ppp2r5c<em1(IMPC)Mbp>/Ppp2r5c<em1(IMPC)Mbp>
- Prkab1: Prkab1<tm1b(KOMP)Wtsi>/Prkab1<tm1b(KOMP)Wtsi>
- Prkcz: Prkcz<tm1a(EUCOMM)Wtsi>/Prkcz<tm1a(EUCOMM)Wtsi>; Prkcz<tm1a(EUCOMM)Wtsi>/Prkcz<tm1a(EUCOMM)Wtsi> PMID:24652767
- Pstpip2: Pstpip2<em1(IMPC)Tcp>/Pstpip2<em1(IMPC)Tcp>
- Ptp4a1: Ptp4a1<em2(IMPC)Tcp>/Ptp4a1<em2(IMPC)Tcp>
- Ptpn23: Ptpn23<tm1b(EUCOMM)Hmgu>/Ptpn23<+>
- Pttg1ip (pituitary tumor-transforming 1 interacting protein): Pttg1ip<em1(IMPC)H>/Pttg1ip<em1(IMPC)H>
- Pus10: Pus10<tm1b(EUCOMM)Hmgu>/Pus10<tm1b(EUCOMM)Hmgu>
- Pxk: Pxk<em1(IMPC)Tcp>/Pxk<em1(IMPC)Tcp>
- Pygm: Pygm<em1(IMPC)J>/Pygm<em1(IMPC)J>
- Rab3gap1: Rab3gap1<em1(IMPC)J>/Rab3gap1<em1(IMPC)J>
- Rab3gap2: Rab3gap2<tm1b(KOMP)Wtsi>/Rab3gap2<tm1b(KOMP)Wtsi>
- Rab3ip (RAB3A interacting protein): Rab3ip<tm1.1(KOMP)Vlcg>/Rab3ip<tm1.1(KOMP)Vlcg>
- Rab4b: Rab4b<em1(IMPC)J>/Rab4b<em1(IMPC)J>
- Rab5c (RAB5C, member RAS oncogene family): Rab5c<tm1a(EUCOMM)Wtsi>/Rab5c<+>
- Rac1 (Rac family small GTPase 1): Rac1<em1(IMPC)Mbp>/Rac1<+>
- Rbms1: Rbms1<tm1b(EUCOMM)Wtsi>/Rbms1<+>
- Rbmx: Rbmx<tm2b(KOMP)Wtsi>/Rbmx<tm2b(KOMP)Wtsi>
- Rbpms: Rbpms<em1(IMPC)H>/Rbpms<+>
- Rcn1: Rcn1<tm1b(EUCOMM)Hmgu>/Rcn1<tm1b(EUCOMM)Hmgu>
- Rdx: Rdx<tm1Sts>/Rdx<tm1Sts> PMID:12068294
- Retreg3: Retreg3<tm2b(EUCOMM)Wtsi>/Retreg3<tm2b(EUCOMM)Wtsi>
- Rfxank: Rfxank<tm1b(EUCOMM)Hmgu>/Rfxank<tm1b(EUCOMM)Hmgu>
- Rgsc264: Rgsc264/Rgsc264<+>
- Rgsc627: Rgsc627/Rgsc627<+>
- Rgsc832: Rgsc832/Rgsc832<+>
- Ric1: Ric1<tm1a(EUCOMM)Hmgu>/Ric1<tm1a(EUCOMM)Hmgu>
- Rit1: Rit1<em1(IMPC)Mbp>/Rit1<em1(IMPC)Mbp>
- Rogdi: Rogdi<tm1.2Ics>/Rogdi<tm1.2Ics> PMID:38172607
- Rora: Rora<tm1b(EUCOMM)Wtsi>/Rora<+>
- Rrad: Rrad<tm1.1(KOMP)Vlcg>/Rrad<tm1.1(KOMP)Vlcg>
- Rsad2: Rsad2<em1(IMPC)H>/Rsad2<em1(IMPC)H>
- Rspo1: Rspo1<tm2b(KOMP)Wtsi>/Rspo1<tm2b(KOMP)Wtsi>
- Rwdd1: Rwdd1<tm1b(KOMP)Wtsi>/Rwdd1<tm1b(KOMP)Wtsi>
- Rxfp2 (relaxin/insulin-like family peptide receptor 2): Rxfp2<tm1b(EUCOMM)Wtsi>/Rxfp2<tm1b(EUCOMM)Wtsi>
- SAP003: SAP003/SAP003 PMID:22527485
- SAP006: SAP006/SAP006 PMID:22527485
- SAP008: SAP008/SAP008 PMID:22527485
- Satb2: Satb2<Mhdabap002>/Satb2<Mhdabap002> PMID:22527485; Satb2<em3(IMPC)Tcp>/Satb2<+>
- Scfd2: Scfd2<em1(IMPC)J>/Scfd2<em1(IMPC)J>
- Scg5: Scg5<em1(IMPC)Mbp>/Scg5<em1(IMPC)Mbp>
- Sec14l1: Sec14l1<em1(IMPC)J>/Sec14l1<em1(IMPC)J>
- Sec31a: Sec31a<em3(IMPC)H>/Sec31a<+>
- Sema4d: Sema4d<tm1b(EUCOMM)Wtsi>/Sema4d<tm1b(EUCOMM)Wtsi>
- Septin6: Septin6<tm1.1(KOMP)Vlcg>/Y
- Sez6l: Sez6l<tm1b(EUCOMM)Hmgu>/Sez6l<tm1b(EUCOMM)Hmgu>
- Sgms1: Sgms1<tm1a(EUCOMM)Wtsi>/Sgms1<tm1a(EUCOMM)Wtsi>
- Sgsh: Sgsh<em3(IMPC)Tcp>/Sgsh<em3(IMPC)Tcp>
- Sgta: Sgta<tm1b(KOMP)Mbp>/Sgta<tm1b(KOMP)Mbp>
- Sh3pxd2a: Sh3pxd2a<tm1b(EUCOMM)Wtsi>/Sh3pxd2a<+>
- Shroom2: Shroom2<em1(IMPC)Mbp>/Y
- Sik1: Sik1<tm1.1(KOMP)Vlcg>/Sik1<tm1.1(KOMP)Vlcg>
- Sik3: Sik3<tm1Htake>/Sik3<tm1Htake> PMID:22662228; Sik3<tm1a(EUCOMM)Hmgu>/Sik3<tm1a(EUCOMM)Hmgu>
- Ska2: Ska2<tm1b(KOMP)Wtsi>/Ska2<+>
- Slc10a1: Slc10a1<tm1Tac>/Slc10a1<tm1Tac> PMID:25641256
- Slc12a1: Slc12a1<urehr3>/Slc12a1<urehr3> PMID:20219826
- Slc16a2: Slc16a2<tm1.1Sref>/Y PMID:16709608; Slc16a2<tm1a(KOMP)Wtsi>/Slc16a2<tm1a(KOMP)Wtsi>
- Slc20a2: Slc20a2<tm1a(EUCOMM)Wtsi>/Slc20a2<tm1a(EUCOMM)Wtsi>
- Slc24a4: Slc24a4<tm1b(KOMP)Wtsi>/Slc24a4<tm1b(KOMP)Wtsi>
- Slc25a4: Slc25a4<tm1a(EUCOMM)Wtsi>/Slc25a4<tm1a(EUCOMM)Wtsi>
- Slc34a1 (solute carrier family 34 (sodium phosphate), member 1): Slc34a1<tm1Hten>/Slc34a1<tm1Hten> PMID:9560283
- Slc39a5: Slc39a5<tm1b(KOMP)Wtsi>/Slc39a5<tm1b(KOMP)Wtsi>
- Slc3a1: Slc3a1<tm1.1(KOMP)Vlcg>/Slc3a1<tm1.1(KOMP)Vlcg>
- Slc44a3: Slc44a3<tm1b(EUCOMM)Wtsi>/Slc44a3<tm1b(EUCOMM)Wtsi>
- Slc51b: Slc51b<em1(IMPC)Mbp>/Slc51b<em1(IMPC)Mbp>
- Slc5a5: Slc5a5<tm1b(KOMP)Wtsi>/Slc5a5<tm1b(KOMP)Wtsi>
- Slc8a3: Slc8a3<tm1.1(KOMP)Vlcg>/Slc8a3<tm1.1(KOMP)Vlcg>
- Slx1b: Slx1b<em1(IMPC)Ics>/Slx1b<+>
- SMA010: SMA010/SMA010 PMID:22527485
- Smarcal1: Smarcal1<tm1a(EUCOMM)Wtsi>/Smarcal1<tm1a(EUCOMM)Wtsi>
- Smim8: Smim8<tm1.1(KOMP)Vlcg>/Smim8<tm1.1(KOMP)Vlcg>
- Snx15: Snx15<tm1.1(KOMP)Vlcg>/Snx15<tm1.1(KOMP)Vlcg>
- Sod2 (superoxide dismutase 2, mitochondrial): Sod2<tm1Cje>/Sod2<tm1Cje> PMID:11677043
- Sorbs2: Sorbs2<tm1.1(KOMP)Mbp>/Sorbs2<tm1.1(KOMP)Mbp>
- Sox17: Sox17<tm1Ysk>/Sox17<+> PMID:23293295
- Sox18: Sox18<tm1.1(KOMP)Vlcg>/Sox18<tm1.1(KOMP)Vlcg>
- Sox4: Sox4<em1(IMPC)Mbp>/Sox4<+>
- Spice1: Spice1<tm1b(EUCOMM)Hmgu>/Spice1<tm1b(EUCOMM)Hmgu>
- Spin1: Spin1<tm1.1(KOMP)Vlcg>/Spin1<+>
- Spink12: Spink12<em1(IMPC)J>/Spink12<em1(IMPC)J>
- Spryd3: Spryd3<tm1a(EUCOMM)Hmgu>/Spryd3<tm1a(EUCOMM)Hmgu>; Spryd3<tm1b(EUCOMM)Hmgu>/Spryd3<tm1b(EUCOMM)Hmgu>
- Stimate: Stimate<tm2b(KOMP)Wtsi>/Stimate<tm2b(KOMP)Wtsi>
- Stx16 (syntaxin 16): Stx16<tm1b(KOMP)Wtsi>/Stx16<tm1b(KOMP)Wtsi>
- Stx6: Stx6<em1(IMPC)H>/Stx6<em1(IMPC)H>
- Stxbp5l: Stxbp5l<tm1.1(KOMP)Vlcg>/Stxbp5l<tm1.1(KOMP)Vlcg>
- Suco: Suco<Gt(KST050)Byg>/Suco<Gt(KST050)Byg> PMID:20440000
- Syncrip: Syncrip<tm1b(EUCOMM)Hmgu>/Syncrip<+>
- Syt17: Syt17<tm1b(KOMP)Wtsi>/Syt17<tm1b(KOMP)Wtsi>
- Tafa4: Tafa4<em1(IMPC)Mbp>/Tafa4<em1(IMPC)Mbp>
- Tanc2: Tanc2<em1(IMPC)Hmgu>/Tanc2<em1(IMPC)Hmgu>
- Taok2: Taok2<tm1b(EUCOMM)Hmgu>/Taok2<+>
- Tbc1d16: Tbc1d16<em1(IMPC)J>/Tbc1d16<em1(IMPC)J>
- Tbc1d22a (TBC1 domain family, member 22a): Tbc1d22a<tm1b(KOMP)Wtsi>/Tbc1d22a<tm1b(KOMP)Wtsi>
- Tbx3: Tbx3<em1(IMPC)Mbp>/Tbx3<+>
- Tcf20: Tcf20<em1(IMPC)Wtsi>/Tcf20<em1(IMPC)Wtsi>
- Tcf7: Tcf7<tm1a(EUCOMM)Wtsi>/Tcf7<tm1a(EUCOMM)Wtsi>
- Tent4a: Tent4a<tm1b(EUCOMM)Hmgu>/Tent4a<tm1b(EUCOMM)Hmgu>
- Tent5a: Tent5a<em1(IMPC)Ccpcz>/Tent5a<em1(IMPC)Ccpcz>
- Tex261: Tex261<tm1b(EUCOMM)Wtsi>/Tex261<tm1b(EUCOMM)Wtsi>
- Tgds: Tgds<em1(IMPC)Mbp>/Tgds<+>
- Thra: Thra<tm1b(EUCOMM)Wtsi>/Thra<+>
- Timm10b: Timm10b<tm1.1(KOMP)Vlcg>/Timm10b<+>
- Timm8a1: Timm8a1<em1(IMPC)Tcp>/Y; Timm8a1<em1(IMPC)Tcp>/Timm8a1<em1(IMPC)Tcp>
- Tlk1: Tlk1<tm1b(EUCOMM)Hmgu>/Tlk1<tm1b(EUCOMM)Hmgu>
- Tmem106b: Tmem106b<tm2b(KOMP)Wtsi>/Tmem106b<tm2b(KOMP)Wtsi>
- Tmem127: Tmem127<tm1(KOMP)Wtsi>/Tmem127<tm1(KOMP)Wtsi>
- Tmem129: Tmem129<tm1.1(KOMP)Vlcg>/Tmem129<tm1.1(KOMP)Vlcg>
- Tmem131 (transmembrane protein 131): Tmem131<em1(IMPC)J>/Tmem131<+>
- Tmem203: Tmem203<em1(IMPC)H>/Tmem203<em1(IMPC)H>
- Tmem218: Tmem218<Gt(OST40451)Lex>/Tmem218<Gt(OST40451)Lex> PMID:25161209
- Tmem237: Tmem237<tm1b(EUCOMM)Hmgu>/Tmem237<+>
- Tmem240: Tmem240<em1(IMPC)Ccpcz>/Tmem240<em1(IMPC)Ccpcz>
- Tmem248: Tmem248<tm1.1(KOMP)Vlcg>/Tmem248<tm1.1(KOMP)Vlcg>
- Tmod1: Tmod1<tm1a(KOMP)Wtsi>/Tmod1<+>
- Tnfaip1: Tnfaip1<tm1a(EUCOMM)Wtsi>/Tnfaip1<tm1a(EUCOMM)Wtsi>
- Tnfrsf11b: Tnfrsf11b<em1(IMPC)Mbp>/Tnfrsf11b<em1(IMPC)Mbp>
- Tnip1: Tnip1<tm1b(EUCOMM)Hmgu>/Tnip1<tm1b(EUCOMM)Hmgu>
- Tnks: Tnks<em1(IMPC)Hmgu>/Tnks<em1(IMPC)Hmgu>
- Top2a: Top2a<em2(IMPC)Tcp>/Top2a<+>
- Topors: Topors<em1(IMPC)J>/Topors<em1(IMPC)J>
- Tox: Tox<tm1b(KOMP)Wtsi>/Tox<tm1b(KOMP)Wtsi>
- Tpd52l1: Tpd52l1<em1(IMPC)J>/Tpd52l1<em1(IMPC)J>
- Tpo: Tpo<em1(IMPC)H>/Tpo<em1(IMPC)H>
- Tppp: Tppp<tm1.1(KOMP)Vlcg>/Tppp<tm1.1(KOMP)Vlcg>
- Tram2: Tram2<tm1a(KOMP)Wtsi>/Tram2<tm1a(KOMP)Wtsi>
- Trappc10: Trappc10<tm1b(KOMP)Wtsi>/Trappc10<tm1b(KOMP)Wtsi>
- Trip13: Trip13<tm1.1(KOMP)Vlcg>/Trip13<+>
- Trpc1 (transient receptor potential cation channel, subfamily C, member 1): Trpc1<em1(IMPC)H>/Trpc1<em1(IMPC)H>
- Trpm7: Trpm7<tm1b(KOMP)Wtsi>/Trpm7<+>
- Tspoap1: Tspoap1<em1(IMPC)H>/Tspoap1<em1(IMPC)H>
- Ttc28 (tetratricopeptide repeat domain 28): Ttc28<tm1b(EUCOMM)Hmgu>/Ttc28<tm1b(EUCOMM)Hmgu>
- Tuba1c: Tuba1c<em1(IMPC)J>/Tuba1c<em1(IMPC)J>
- Uaca: Uaca<tm1Kiy>/Uaca<tm1Kiy> PMID:19637241
- Ube3c: Ube3c<tm1b(EUCOMM)Hmgu>/Ube3c<tm1b(EUCOMM)Hmgu>
- Ubqln4: Ubqln4<em1(IMPC)Mbp>/Ubqln4<em1(IMPC)Mbp>
- Uchl1 (ubiquitin carboxy-terminal hydrolase L1): Uchl1<tm1b(EUCOMM)Hmgu>/Uchl1<+>
- Uckl1: Uckl1<em1(IMPC)J>/Uckl1<em1(IMPC)J>
- Uhrf2: Uhrf2<tm1b(EUCOMM)Wtsi>/Uhrf2<tm1b(EUCOMM)Wtsi>
- Umod (uromodulin): Umod<Urehd1>/Umod<+> PMID:23748428
- Usp12: Usp12<tm1b(EUCOMM)Hmgu>/Usp12<tm1b(EUCOMM)Hmgu>
- Usp20: Usp20<tm1a(EUCOMM)Hmgu>/Usp20<tm1a(EUCOMM)Hmgu>
- Usp30: Usp30<tm2b(EUCOMM)Hmgu>/Usp30<tm2b(EUCOMM)Hmgu>
- Usp47: Usp47<tm1b(EUCOMM)Wtsi>/Usp47<tm1b(EUCOMM)Wtsi>
- Usp53: Usp53<em1(IMPC)Tcp>/Usp53<em1(IMPC)Tcp>
- Utp4: Utp4<em1(IMPC)J>/Utp4<+>
- Vax1: Vax1<tm1b(KOMP)Mbp>/Vax1<+>
- Vdr: Vdr<tm1Ska>/Vdr<tm1Ska> PMID:9241280; Vdr<tm1Rge>/Vdr<tm1Rge> PMID:17123805
- Vps13c: Vps13c<tm1b(EUCOMM)Hmgu>/Vps13c<tm1b(EUCOMM)Hmgu>
- Vsig4: Vsig4<tm1b(EUCOMM)Hmgu>/Y
- Vti1a: Vti1a<tm1.1(KOMP)Vlcg>/Vti1a<tm1.1(KOMP)Vlcg>
- Wac: Wac<tm2b(EUCOMM)Wtsi>/Wac<+>
- Wars1: Wars1<tm1b(EUCOMM)Hmgu>/Wars1<+>
- Wdr37: Wdr37<tm1a(KOMP)Wtsi>/Wdr37<tm1a(KOMP)Wtsi>
- Wdr45: Wdr45<em1(IMPC)J>/Wdr45<em1(IMPC)J>
- Wdr47: Wdr47<tm1a(EUCOMM)Wtsi>/Wdr47<tm1a(EUCOMM)Wtsi>
- Wsb2: Wsb2<tm1b(EUCOMM)Hmgu>/Wsb2<tm1b(EUCOMM)Hmgu>
- Xdh: Xdh<renf>/Xdh<renf> PMID:23024809
- Xrcc5: Xrcc5<em1(IMPC)Ccpcz>/Xrcc5<em1(IMPC)Ccpcz>
- Yae1d1: Yae1d1<tm1b(EUCOMM)Hmgu>/Yae1d1<+>
- Ydjc: Ydjc<tm1.1(KOMP)Vlcg>/Ydjc<tm1.1(KOMP)Vlcg>
- Yif1a: Yif1a<em1(IMPC)J>/Yif1a<em1(IMPC)J>
- Ypel3: Ypel3<tm1.1(KOMP)Vlcg>/Ypel3<tm1.1(KOMP)Vlcg>
- Zbtb20: Zbtb20<tm1.1Wpjz>/Zbtb20<tm1.1Wpjz> PMID:19273596
- Zfp266: Zfp266<tm1b(EUCOMM)Wtsi>/Zfp266<tm1b(EUCOMM)Wtsi>
- Zfp280d: Zfp280d<em1(IMPC)Hmgu>/Zfp280d<em1(IMPC)Hmgu>
- Zfp281 (zinc finger protein 281): Zfp281<em1(IMPC)Mbp>/Zfp281<+>
- Zfp423: Zfp423<em1(IMPC)J>/Zfp423<+>
- Zfp469: Zfp469<em1(IMPC)Mbp>/Zfp469<em1(IMPC)Mbp>
- Zfp513: Zfp513<em1(IMPC)J>/Zfp513<em1(IMPC)J>
- Zfp60: Zfp60<tm1b(KOMP)Mbp>/Zfp60<tm1b(KOMP)Mbp>
- Zfp644: Zfp644<em1(IMPC)Ccpcz>/Zfp644<em1(IMPC)Ccpcz>
- Zfp664: Zfp664<tm1b(EUCOMM)Wtsi>/Zfp664<tm1b(EUCOMM)Wtsi>
- Zfp961: Zfp961<tm1.1(KOMP)Mbp>/Zfp961<tm1.1(KOMP)Mbp>
- Zmym2: Zmym2<em1(IMPC)J>/Zmym2<+>
- Zzef1 (zinc finger, ZZ-type with EF hand domain 1): Zzef1<tm2.1(KOMP)Vlcg>/Zzef1<tm2.1(KOMP)Vlcg>
